Megakaryocyte-erythroid progenitor, Germ
Homo sapiens, CellMarker 2.0

Cell Ontology: CL:0000050
Tissue: Germ
Condition: normal

Marker genes (4):
- CD34 (CD34 molecule): company (PMID )
- CD38 (CD38 molecule): company (PMID )
- CD45RA: company (PMID )
- IL3RA (interleukin 3 receptor subunit alpha): reported as CD123; company (PMID )
